Organism: Schizosaccharomyces pombe
Source: PomBase single-locus phenotype annotations

Genes whose perturbation gives this phenotype (1):
- mel1 (melibiase): mel1+ (wild_type, Overexpression, Enzyme assay data) PMID:15580593

Phenotype: increased alpha-galactosidase activity
A molecular function phenotype in which the observed rate of alpha-galactosidase activity is increased.
Identifier: FYPO:0004564
Parent terms: is a increased catalytic activity; is a abnormal alpha-galactosidase activity
